methylmalonyl-CoA epimerase activity
Bos taurus, Gene Ontology annotations

Catalysis of the reaction: (R)-methylmalonyl-CoA = (S)-methylmalonyl-CoA.

Identifier: GO:0004493
Parent terms: is a racemase and epimerase activity
Aspect: molecular function
Evidence codes: IBA biological aspect of ancestor; IEA electronic annotation; ISS sequence or structural similarity

Genes annotated directly (1):
- MCEE (methylmalonyl-CoA epimerase): enables, IEA; ISS; IBA
